Compound: PD183380
Species: Homo sapiens
Database: Probes & Drugs

Targets (5):
- CHRNA4 (cholinergic receptor nicotinic alpha 4 subunit): biochemical pActivity 4.47
- CHRNB2 (cholinergic receptor nicotinic beta 2 subunit): biochemical pActivity 4.47
- SLC18A2 (solute carrier family 18 member A2): biochemical pActivity 5.52
- SLC6A3 (solute carrier family 6 member 3): biochemical pActivity 5.9
- SLC6A4 (solute carrier family 6 member 4): biochemical pActivity 5.65
